N1NSG8
Caenorhabditis elegans, GTRD 18.06

Method: at least one ChIP-seq meta-cluster of the factor in the promoter, -1000 to +100 bp from the transcription start site

Bound genes (444):
sec-61.B, mir-353, Y71H2AM.20, 21ur-477, tub-2, Y18D10A.3, F54E7.10, F13G3.10, Y43F8C.22, F47B7.2, C27C12.1, hmp-1, 21ur-11631, 21ur-14516, 21ur-12492, 21ur-12264, sms-2, rbmx-2, C01G10.7, T23H2.3, lin-7, drr-2, Y18D10A.4, pqbp-1.1, tdp-1,
lin-54, supr-1, smu-2, vps-37, E02D9.1, Y87G2A.1, col-71, mak-2, efl-1, rab-7, mab-20, egl-30, mex-1, C55A6.10, rfc-4, mif-3, mtcu-2, pqbp-1.2, upp-1, F31F7.6, C06A1.9, F31D4.10, F48C1.12, Y24D9A.9, M7.15,
B0393.10, dnj-22, F56F3.11, prp-18, mrck-1, Y37A1B.331, dld-1, ZK994.t2, pals-22, bet-2, Y75B8A.19, sym-4, C51F7.3, ari-1.1, rgs-6, Y41D4A.4, klp-19, mog-4, ahsa-1, Y62F5A.12, 21ur-6358, F25D1.11, C34B4.13, emb-1, F53A2.3,
klc-1, mig-5, rpl-37A, dhhc-10, Y49F6B.8, npp-12, C04F1.4, hsp-60, emb-27, B0495.13, lin-59, mans-2, rft-2, sike-1, mir-5549, hid-1, F10G8.10, ska-3, cmtr-2, copg-1, Y71H2AL.2, jnk-1, linc-27, rsr-1, ddp-1,
fbxl-2, 21ur-8385, C34C12.8, popl-1, attf-3, T07F12.2, F29A7.3, F56F3.10, B0495.18, pabp-2, F47B7.10, rbm-39, rpl-24, ntl-11, btbd-10, C31H2.11, isy-1, ins-39, Y39A1A.22, T19B4.8, aha-1, malt-1, F10D7.5, ZK39.12, pbrm-1,
eif-3.B, C53C7.t2, rig-1, Y17G7B.18, rps-20, F46G11.4, F32D8.13, F49E10.12, arx-3, W03C9.5, cup-14, F32B6.14, C06E1.12, rps-3A, ZK792.10, mir-354, jtr-1, T04C9.1, pinn-1, nurf-1, 21ur-9141, ndub-8, Y54G11A.17, rte-3, fbxa-90,
C51F7.4, E02A10.3, bop-1, tasp-1, T28F4.1, linc-128, sgt-1, mccc-1, T12A7.11, imb-1, knl-3, ZK377.14, C16D9.15, cyn-10, ppm-1.G, mrps-17, 21ur-3209, atg-16.2, mdt-9, rpl-3, C26B2.7, F44E2.3, Y55B1AR.2, F58H1.20, somi-1,
gldi-1, ekl-4, eel-1, K10D2.5, K11D2.4, 21ur-3742, nud-1, C18B12.4, hsp-90, cec-5, F29A7.6, 21ur-3995, zyg-8, lin-35, K11H12.12, F54E4.3, C23H3.9, T19F4.5, unc-42, 21ur-6126, sde-2, suco-1, Y62E10A.20, 21ur-2745, pqn-51,
F33C8.7, enu-3.1, Y25C1A.8, lin-18, 21ur-8306, ttll-4, W03G11.t1, let-70, atad-3, Y54E10A.10, prp-19, utp-20, C18B12.9, 21ur-11743, 21ur-4913, cnk-1, R12E2.13, mrps-28, cct-1, F25H2.4, C54E10.6, T04C9.7, rpl-18A, 21ur-13616, nduc-2,
mrpl-47, Y38F2AR.16, mir-51, rps-12, 21ur-3140, nssp-30, lin-46, F56D12.10, mrpl-17, trap-3, F31D4.11, nol-10, Y41D4B.4, wve-1, rpl-7A, B0365.10, Y50D4A.5, C41G11.20, prp-21, F35A5.8, ints-4, C47E8.4, cox-6B, 21ur-3106, F54C4.4,
21ur-97, fic-1, nspc-17, ceh-38, 21ur-6986, tbc-3, tsp-12, eef-1A.1, F54F2.10, unc-85, pxf-1, unc-76, bag-1, rpn-9, K01A6.11, tag-77, fipr-17, K12H4.5, swsn-3, 21ur-3824, 21ur-13135, 21ur-7067, klp-20, cdc-48.1, C30B5.2,
vbh-1, F12A10.8, pde-12, R06C1.4, vha-13, cept-2, Y48A6B.3, F56E3.20, spd-5, C15C8.4, Y41D4A.6, unc-7, hrpk-1, F56A11.14, F09E5.9, K01G5.10, tmed-10, C37A2.8, F54E4.9, F13H8.2, sorb-1, C15A11.10, R05G6.10, exos-8, C25A1.15,
rsl-24D1, F54E7.11, smrd-1, Y24D9A.10, ears-2, F44E7.4, C27C12.4, prx-19, F31F7.5, F13C5.1, spc-1, scc-2, slc-36.1, C34B4.10, rps-28, eat-6, aprt-1, pbo-1, ndk-1, fzy-1, gex-3, unc-1, H01G02.8, cpsf-1, sdz-38,
Y67H2A.2, T21H8.9, lin-23, chdp-1, C41G11.18, F44G4.3, vps-72, 21ur-11138, ppm-1.A, cyc-2.1, serp-1.1, mbk-2, 21ur-9214, rpl-12, K11H12.13, natc-1, Y106G6D.5, C26C6.12, C25A1.18, F09F9.9, ckb-4, C53C7.t1, linc-118, rps-24, K11H12.8,
Y49F6B.2, D1007.20, F39G3.3, F44E7.17, elof-1, athp-1, rpl-38, B0205.8, golg-4, vps-51, D1007.22, LLC1.120, F36H1.17, dnj-28, Y77E11A.7, ifet-1, Y54E10A.6, pdhk-2, 21ur-3552, tmem-39, fbxb-85, Y50D4A.1, ergi-3, rpl-15, dagl-2,
R186.8, C52E4.13, uncp-18, kin-4, cash-1, let-60, 21ur-7825, bltp-3B, F46F2.9, Y87G2A.18, npp-6, C11D2.98, C26E6.15, mrpl-12, tlk-1, mir-5595, R186.3, C55A6.1, Y37A1B.330, gmn-1, F33C8.9, rbm-12, txdc-9, 21ur-5108, C15C8.5,
sre-23, cert-1, B0205.12, sri-5, F22B3.12, ercc-1, Y39A1A.21, F08G2.5, set-16, F54E4.15, 21ur-2575, mes-6, ZK265.10, micu-1, 21ur-6270, mrpl-40, set-21, Y17G9B.5, C03A3.2, Y75B8A.18, T06D8.9, mfsd-13.1, W01H2.10, tap-1, nrde-2,
K02H8.4, hex-3, T10B5.3, sec-61.G, usp-39, rrf-3, R05F9.14, W08E12.7, fce-2, F08G2.13, ttc-7, eelo-2, ZK994.7, T19B4.9, rps-10, glr-1, C11D2.101, ndrr-2, Y22D7AL.10
